clathrin coat of trans-Golgi network vesicle
Macaca mulatta, Gene Ontology annotations

A clathrin coat found on a vesicle of the trans-Golgi network.

Identifier: GO:0030130
Synonyms: clathrin coat of TGN vesicle
Parent terms: is a clathrin vesicle coat; part of Golgi apparatus; part of trans-Golgi network transport vesicle membrane
Child terms with annotated genes: AP-1 adaptor complex (11)
Aspect: cellular component
Evidence codes: IBA biological aspect of ancestor; IEA electronic annotation

Genes annotated directly (1):
- SYNRG (synergin gamma): part of, IEA; IBA

Genes annotated directly: part of, IEA (4):
- CLTA (clathrin light chain A)
- CLTB (clathrin light chain B)
- CLTC (clathrin heavy chain)
- CLTCL1 (clathrin heavy chain like 1)

Further genes annotated to more specific terms (11):
- AFTPH (aftiphilin)
- AP1B1 (adaptor related protein complex 1 subunit beta 1)
- AP1G1 (adaptor related protein complex 1 subunit gamma 1)
- AP1G2 (adaptor related protein complex 1 subunit gamma 2)
- AP1M1 (adaptor related protein complex 1 subunit mu 1)
- AP1M2 (adaptor related protein complex 1 subunit mu 2)
- AP1S1 (adaptor related protein complex 1 subunit sigma 1)
- AP1S2 (adaptor related protein complex 1 subunit sigma 2)
- AP1S3 (adaptor related protein complex 1 subunit sigma 3)
- CLBA1 (clathrin binding box of aftiphilin containing 1)
- SLC18A3 (solute carrier family 18 member A3)
